tiaprofenic acid
Homo sapiens, DSigDB

Evidence: PubChem bioassay activity

Targets (5):
- SENP6 (SUMO specific peptidase 6)
- CASP3 (caspase 3)
- BRCA1 (BRCA1 DNA repair associated): Potency 14.1254 uM
- SENP7 (SUMO specific peptidase 7)
- SENP8 (SUMO peptidase family member, NEDD8 specific)
